# BIOCARTA_INFLAM_PATHWAY

Organism: Homo sapiens
Source: MSigDB 2026.2.Hs, BioCarta pathways

Cytokines and Inflammatory Response. Inflammation is a protective response to infection by the immune system that requires communication between different classes of immune cells to coordinate their actions. Acute inflammation is an important part of the immune response, but chronic inappropriate inflammation can lead to destruction of tissues in autoimmune disorders and perhaps neurodegenerative or cardiovascular disease. Secreted cytokine proteins provide signals between immune cells to coordinate the inflammatory response. Some cytokines such as IL-1, IL-6 and TNF act to broadly provoke the inflammatory response while others act on specific types of immune cells. Macrophages and other phagocytotic cells provide a front-line defense against bacterial infection. Macrophages stimulate the inflammatory responses of neutrophils, fibroblasts, and endothelial cells in response infection by secreting IL-1 and TNF. IL-1 and TNF cause fever through alteration of the body temperature set-point in the hypothalamus. Fibroblasts and endothelial cells respond to IL-1 and TNF by recruiting more immune cells to the site of inflammation. Secreted IL-8 is a chemokine that attracts neutrophils to sites of infection. Macrophages also present antigen to T helper cells that play a central role in coordinating immune responses. T helper cells induce clonal expansion of T cells that respond to antigen, with IL-2 as a key mediator of T cell proliferation and activation. TGF-beta is a negative regulator of proliferation in many cells, have anti-inflammatory actions in some settings. The cytotoxic activity of Natural Killer cells (NK cells) and lymphokine activated killer cells (LAK cells) toward viral infected or tumor cells is stimulated by IL-2 and other cytokines. T helpers secrete IL-3 and IL-5 to stimulate eosinophil proliferation and activation. Eosinophils are involved in the immune response to parasitic infection. T helper cells are required to stimulate B cell responses as well, with the cytokines IL-10, IL-4 and other cytokines regulating the clonal selection and differentiation of antigen-specific B cells to form antibody-secreting plasma B cells and memory cells. In addition to inducing activation and proliferation of specific differentiated immune cells, cytokines act on hematopoeitic stem cells, causing their proliferation and differentiation into the full range of immune cells.

Members (29):
- HLA-DRB3 (major histocompatibility complex, class II, DR beta 3)
- HLA-DRB5 (major histocompatibility complex, class II, DR beta 5)
- IL15 (interleukin 15)
- IFNG (interferon gamma)
- CSF1 (colony stimulating factor 1)
- IFNA1 (interferon alpha 1)
- IL7 (interleukin 7)
- IL1A (interleukin 1 alpha)
- CXCL8 (C-X-C motif chemokine ligand 8)
- TGFB3 (transforming growth factor beta 3)
- CD4 (CD4 molecule)
- TNF (tumor necrosis factor)
- IL11 (interleukin 11)
- CSF2 (colony stimulating factor 2)
- IL6 (interleukin 6)
- IL5 (interleukin 5)
- IL2 (interleukin 2)
- HLA-DRB4 (major histocompatibility complex, class II, DR beta 4)
- IL10 (interleukin 10)
- IL4 (interleukin 4)
- CSF3 (colony stimulating factor 3)
- TGFB1 (transforming growth factor beta 1)
- HLA-DRB1 (major histocompatibility complex, class II, DR beta 1)
- HLA-DRA (major histocompatibility complex, class II, DR alpha)
- PDGFA (platelet derived growth factor subunit A)
- IL3 (interleukin 3)
- IL13 (interleukin 13)
- TGFB2 (transforming growth factor beta 2)
- IFNB1 (interferon beta 1)
